# inferior colliculus development

Organism: Bos taurus
Source: Gene Ontology annotations
Aspect: biological process
Evidence codes: IEA electronic annotation; ISS sequence or structural similarity

The process whose specific outcome is the progression of the inferior colliculus over time, from its formation to the mature structure. The inferior colliculus (IC) (Latin, lower hill) is the principal midbrain nucleus of the auditory pathway and receives input from several more peripheral brainstem nuclei in the auditory pathway, as well as inputs from the auditory cortex. The inferior colliculus has three subdivisions: the central nucleus (CIC), a dorsal cortex (DCIC) by which it is surrounded, and an external cortex (ICX) which is located laterally.

Genes annotated directly (1):
- FOXB1 (forkhead box B1): involved in, ISS; IEA

Identifier: GO:0061379
Parent terms: is a animal gross anatomical part developmental process; part of corpora quadrigemina development
